# NONMMUG018412

Organism: Mus musculus
Source: miEAA, NPInter mature

microRNAs (5):
- mmu-miR-193a-3p
- mmu-miR-193b-3p
- mmu-miR-378a-3p
- mmu-miR-452-3p
- mmu-miR-7061-3p
